GO term: positive regulation of cellular component biogenesis
Species: Macaca mulatta
Database: Gene Ontology annotations
Description: Any process that activates or increases the frequency, rate or extent of cellular component biogenesis, a process that results in the biosynthesis of constituent macromolecules, assembly, and arrangement of constituent parts of a cellular component.
Identifier: GO:0044089
Parent terms: is a regulation of cellular component biogenesis; is a positive regulation of cellular process
Regulates: positively regulates cellular component biogenesis
Child terms with annotated genes: positive regulation of protein-containing complex assembly (145); positive regulation of heterochromatin formation (1); positive regulation of actin filament bundle assembly (47); positive regulation of ribosome biogenesis (1); positive regulation of inclusion body assembly (1); positive regulation of plasma membrane bounded cell projection assembly (83); positive regulation of hyaluranon cable assembly (3); positive regulation of extracellular matrix assembly (5); positive regulation of cell junction assembly (56); positive regulation of organelle assembly (71); positive regulation of exosomal secretion (13); positive regulation of t-circle formation (2); positive regulation of synaptonemal complex assembly (1)
Aspect: biological process
Further genes annotated only to more specific terms: 360
Evidence codes: IEA electronic annotation

Genes annotated directly (3):
- ARPC2 (actin related protein 2/3 complex subunit 2): involved in, IEA
- EVL (Enah/Vasp-like): involved in, IEA
- PLEK (pleckstrin): involved in, IEA
